Organism: Mus musculus
Source: CellMarker 2.0
Tissue: Kidney
Condition: normal

Marker genes (12):
- Adamts5 (ADAM metallopeptidase with thrombospondin type 1 motif 5): experiment (PMID 30826016)
- Arid5a (AT-rich interaction domain 5A): experiment (PMID 30826016)
- Cd40 (CD40 antigen): experiment (PMID 30826016)
- Cxcl1 (C-X-C motif chemokine ligand 1): experiment (PMID 30826016)
- Enc1 (ectodermal-neural cortex 1): experiment (PMID 30826016)
- Fga (fibrinogen alpha chain): experiment (PMID 30826016)
- Gem (GTP binding protein overexpressed in skeletal muscle): experiment (PMID 30826016)
- Nkain4 (Na+/K+ transporting ATPase interacting 4): experiment (PMID 30826016)
- Pla2g7 (phospholipase A2, group VII (platelet-activating factor acetylhydrolase, plasma)): experiment (PMID 30826016)
- Slc14a2 (solute carrier family 14 (urea transporter), member 2): experiment (PMID 30826016)
- Spsb1 (splA/ryanodine receptor domain and SOCS box containing 1): experiment (PMID 30826016)
- Thbs1 (thrombospondin 1): experiment (PMID 30826016)

Cell type: Long Descending Limb (Outer Medulla) cell, Kidney
Papers: Representation and relative abundance of cell-type selective markers in whole-kidney RNA-Seq data. Kidney international 2019 (PMID 30826016)
